Relations of Homo sapiens ALG9-IT1 in curated interaction databases, through Pathway Commons

ALG9-IT1 interacts with TRIM25 (BioGRID) [PMID 29117863].